keratinocyte differentiation
Homo sapiens, Harmonizome dataset Biocarta Pathways

The process in which a relatively unspecialized cell acquires specialized features of a keratinocyte. (Gene Ontology, GO_0030216)

Link: http://cgap.nci.nih.gov/Pathways/BioCarta/h_keratinocytePathway
Set type: pathway
Association: protein-pathway associations from curated pathways
Measurement: association by literature curation

Genes (53):
- BCL2 (BCL2 apoptosis regulator)
- BIRC2 (baculoviral IAP repeat containing 2)
- BIRC3 (baculoviral IAP repeat containing 3)
- CEBPA (CCAAT enhancer binding protein alpha)
- CHUK (component of inhibitor of nuclear factor kappa B kinase complex)
- DAXX (death domain associated protein)
- EGF (epidermal growth factor)
- EGFR (epidermal growth factor receptor)
- ETS1 (ETS proto-oncogene 1, transcription factor)
- ETS2 (ETS proto-oncogene 2, transcription factor)
- FAS (Fas cell surface death receptor)
- FASLG (Fas ligand)
- FOS (Fos proto-oncogene, AP-1 transcription factor subunit)
- GRB2 (growth factor receptor bound protein 2)
- HOXA7 (homeobox A7)
- HRAS (HRas proto-oncogene, GTPase)
- IKBKB (inhibitor of nuclear factor kappa B kinase subunit beta)
- IKBKG (inhibitor of nuclear factor kappa B kinase regulatory subunit gamma)
- JUN (Jun proto-oncogene, AP-1 transcription factor subunit)
- MAP2K1 (mitogen-activated protein kinase kinase 1)
- MAP2K2 (mitogen-activated protein kinase kinase 2)
- MAP2K3 (mitogen-activated protein kinase kinase 3)
- MAP2K4 (mitogen-activated protein kinase kinase 4)
- MAP2K6 (mitogen-activated protein kinase kinase 6)
- MAP2K7 (mitogen-activated protein kinase kinase 7)
- MAP3K1 (mitogen-activated protein kinase kinase kinase 1)
- MAP3K5 (mitogen-activated protein kinase kinase kinase 5)
- MAP4K4 (mitogen-activated protein kinase kinase kinase kinase 4)
- MAPK1 (mitogen-activated protein kinase 1)
- MAPK13 (mitogen-activated protein kinase 13)
- MAPK14 (mitogen-activated protein kinase 14)
- MAPK3 (mitogen-activated protein kinase 3)
- MAPK8 (mitogen-activated protein kinase 8)
- NFKBIA (NFKB inhibitor alpha)
- PLAT (plasminogen activator, tissue type)
- PPP2R5D (protein phosphatase 2 regulatory subunit B'delta)
- PRKCA (protein kinase C alpha)
- PRKCB (protein kinase C beta)
- PRKCD (protein kinase C delta)
- PRKCE (protein kinase C epsilon)
- PRKCG (protein kinase C gamma)
- PRKCH (protein kinase C eta)
- PRKCQ (protein kinase C theta)
- RAF1 (Raf-1 proto-oncogene, serine/threonine kinase)
- RELA (RELA proto-oncogene, NF-kB subunit)
- RIPK1 (receptor interacting serine/threonine kinase 1)
- SHC1 (SHC adaptor protein 1)
- SOS1 (SOS Ras/Rac guanine nucleotide exchange factor 1)
- SP1 (Sp1 transcription factor)
- TNF (tumor necrosis factor)
- TNFRSF1A (TNF receptor superfamily member 1A)
- TRAF1 (TNF receptor associated factor 1)
- TRAF2 (TNF receptor associated factor 2)
